# citrate:2-oxoglutarate antiporter activity

Organism: Saccharomyces cerevisiae S288C
Source: Gene Ontology annotations
Aspect: molecular function
Evidence codes: IDA direct assay

Enables the transfer of a solute or solutes from one side of a membrane to the other according to the reaction: citrate(out) + 2-oxogluarate(in) = citrate(in) + 2-oxogluarat(out).

Genes annotated directly (1):
- YHM2 (Yhm2p): enables, IDA PMID:20371607

Identifier: GO:0180056
Parent terms: is a alpha-ketoglutarate transmembrane transporter activity; is a antiporter activity; is a citrate secondary active transmembrane transporter activity
